transcription factor creb and its extracellular signals
Homo sapiens, Harmonizome dataset Biocarta Pathways

Link: http://cgap.nci.nih.gov/Pathways/BioCarta/h_crebPathway
Set type: pathway
Association: protein-pathway associations from curated pathways
Measurement: association by literature curation

Genes (27):
AKT1 CAMK2A CAMK2B CAMK2D CAMK2G CREB1 GNAS GRB2 HRAS MAPK1 MAPK14 MAPK3 PDPK1 PIK3CA PIK3R1 PRKACB PRKACG PRKAR1A PRKAR1B PRKAR2A PRKAR2B PRKCA PRKCB RPS6KA1 RPS6KA5
SHC1 SOS1
